L-serine-phosphatidylethanolamine phosphatidyltransferase activity
Xenopus tropicalis, Gene Ontology annotations

Catalysis of the reaction: L-1-phosphatidylethanolamine + L-serine = L-1-phosphatidylserine + ethanolamine.

Identifier: GO:0106245
Parent terms: is a phosphotransferase activity, for other substituted phosphate groups
Aspect: molecular function
Evidence codes: IEA electronic annotation

Genes annotated directly (2):
- ptdss1 (phosphatidylserine synthase 1): enables, IEA
- ptdss2 (phosphatidylserine synthase 2): enables, IEA
